GO0008380 rna splicing
Homo sapiens, miEAA, miRWalk GO mature

microRNAs (184):
hsa-let-7a-5p, hsa-let-7b-5p, hsa-let-7c-5p, hsa-let-7d-5p, hsa-let-7e, hsa-let-7e-5p, hsa-let-7f-1-3p, hsa-let-7f-5p, hsa-miR-1-3p, hsa-miR-100-5p, hsa-miR-101-3p, hsa-miR-103a-3p, hsa-miR-106a-5p, hsa-miR-106b-3p, hsa-miR-106b-5p, hsa-miR-107, hsa-miR-10a-3p, hsa-miR-10a-5p, hsa-miR-10b-5p, hsa-miR-1180-3p, hsa-miR-122-5p, hsa-miR-1224-3p, hsa-miR-1226-3p, hsa-miR-1229-3p, hsa-miR-1236-3p,
hsa-miR-124-3p, hsa-miR-125a-5p, hsa-miR-125b-5p, hsa-miR-126-3p, hsa-miR-1260b, hsa-miR-1268a, hsa-miR-128-3p, hsa-miR-1292-5p, hsa-miR-1296-5p, hsa-miR-1301-3p, hsa-miR-1307-3p, hsa-miR-130b-3p, hsa-miR-130b-5p, hsa-miR-132-3p, hsa-miR-137-3p, hsa-miR-140-5p, hsa-miR-141-3p, hsa-miR-148a-3p, hsa-miR-148b-3p, hsa-miR-149-5p, hsa-miR-151a-3p, hsa-miR-151a-5p, hsa-miR-155-5p, hsa-miR-15a-5p, hsa-miR-15b-5p,
hsa-miR-16-5p, hsa-miR-17-3p, hsa-miR-17-5p, hsa-miR-181a-5p, hsa-miR-181b-5p, hsa-miR-182-5p, hsa-miR-183-5p, hsa-miR-185-5p, hsa-miR-186-5p, hsa-miR-18a-3p, hsa-miR-18a-5p, hsa-miR-191-5p, hsa-miR-1913, hsa-miR-192-5p, hsa-miR-193a-3p, hsa-miR-193b-3p, hsa-miR-194-5p, hsa-miR-196a-5p, hsa-miR-197-3p, hsa-miR-19b-3p, hsa-miR-200a-3p, hsa-miR-200c-3p, hsa-miR-20a-5p, hsa-miR-21-5p, hsa-miR-210-3p,
hsa-miR-212-3p, hsa-miR-214-3p, hsa-miR-215-5p, hsa-miR-218-5p, hsa-miR-22-3p, hsa-miR-22-5p, hsa-miR-221-3p, hsa-miR-222-3p, hsa-miR-23a-3p, hsa-miR-23b-3p, hsa-miR-24-3p, hsa-miR-25-3p, hsa-miR-26a-5p, hsa-miR-26b-5p, hsa-miR-27a-3p, hsa-miR-27b-3p, hsa-miR-296-3p, hsa-miR-29a-3p, hsa-miR-29b-3p, hsa-miR-29c-3p, hsa-miR-302d-3p, hsa-miR-30a-3p, hsa-miR-30a-5p, hsa-miR-30b-3p, hsa-miR-30b-5p,
hsa-miR-30c-2-3p, hsa-miR-30c-5p, hsa-miR-30d-5p, hsa-miR-3176, hsa-miR-32-5p, hsa-miR-320a-3p, hsa-miR-320b, hsa-miR-320c, hsa-miR-320d, hsa-miR-324-3p, hsa-miR-324-5p, hsa-miR-326, hsa-miR-328-3p, hsa-miR-330-3p, hsa-miR-331-3p, hsa-miR-335-5p, hsa-miR-338-3p, hsa-miR-339-5p, hsa-miR-340-3p, hsa-miR-340-5p, hsa-miR-342-3p, hsa-miR-342-5p, hsa-miR-346, hsa-miR-34a-5p, hsa-miR-34b-5p,
hsa-miR-34c-5p, hsa-miR-361-5p, hsa-miR-363-3p, hsa-miR-3679-3p, hsa-miR-372-3p, hsa-miR-374b-5p, hsa-miR-375-3p, hsa-miR-376a-3p, hsa-miR-376a-5p, hsa-miR-378a-3p, hsa-miR-378a-5p, hsa-miR-421, hsa-miR-423-3p, hsa-miR-423-5p, hsa-miR-424-3p, hsa-miR-424-5p, hsa-miR-425-3p, hsa-miR-425-5p, hsa-miR-450a-5p, hsa-miR-454-3p, hsa-miR-455-3p, hsa-miR-484, hsa-miR-498-5p, hsa-miR-500a-5p, hsa-miR-503-5p,
hsa-miR-504-5p, hsa-miR-505-3p, hsa-miR-505-5p, hsa-miR-532-3p, hsa-miR-542-5p, hsa-miR-548a-3p, hsa-miR-548b-3p, hsa-miR-590-3p, hsa-miR-605-5p, hsa-miR-615-3p, hsa-miR-652-3p, hsa-miR-664a-3p, hsa-miR-671-5p, hsa-miR-7-5p, hsa-miR-708-5p, hsa-miR-744-5p, hsa-miR-760, hsa-miR-769-3p, hsa-miR-769-5p, hsa-miR-874-3p, hsa-miR-877-3p, hsa-miR-877-5p, hsa-miR-9-5p, hsa-miR-92a-3p, hsa-miR-92b-3p,
hsa-miR-93-3p, hsa-miR-93-5p, hsa-miR-935, hsa-miR-940, hsa-miR-941, hsa-miR-96-5p, hsa-miR-98-5p, hsa-miR-99a-3p, hsa-miR-99a-5p
